eyelid disease
Homo sapiens, Alliance of Genome Resources disease annotations

An adnexa disease that is located in the eyelid.

Identifier: DOID:530
Synonyms: eyelid diseases
Parent terms: is a skin disease; is a eye disease
Child terms with annotated genes: ptosis (26); Barber-Say syndrome (1); familial isolated trichomegaly (1); cryptophthalmia (5); blepharophimosis (6); ectropion (2); eyelid benign neoplasm (1); blepharospasm (2); blepharitis (1); vitreous disease (17)
Evidence codes: IAGP association of genotype and phenotype

Associated genes (3):
- FOXC2 (forkhead box C2): implicated, IAGP PMID:15523639
- HLA-B (major histocompatibility complex, class I, B): implicated, IAGP PMID:18824733
- HLA-DRB1 (major histocompatibility complex, class II, DR beta 1): implicated, IAGP PMID:18824733

Further genes annotated to more specific terms (59):
- ACTA1 (actin alpha 1, skeletal muscle)
- ACTA2 (actin alpha 2, smooth muscle)
- ACTB (actin beta)
- ACTBL2 (actin beta like 2)
- ACTC1 (actin alpha cardiac muscle 1)
- ACTG1 (actin gamma 1)
- ACTG2 (actin gamma 2, smooth muscle)
- ACTL7A (actin like 7A)
- AGER (advanced glycosylation end-product specific receptor)
- APOA4 (apolipoprotein A4)
- ATOH7 (atonal bHLH transcription factor 7)
- BDNF (brain derived neurotrophic factor)
- CAPN5 (calpain 5)
- CAT (catalase)
- CDH1 (cadherin 1)
- COL11A1 (collagen type XI alpha 1 chain)
- COLEC11 (collectin subfamily member 11)
- CTNND1 (catenin delta 1)
- DRD5 (dopamine receptor D5)
- EDN1 (endothelin 1)
- FBXO7 (F-box protein 7)
- FGF2 (fibroblast growth factor 2)
- FGF5 (fibroblast growth factor 5)
- FOXL2 (forkhead box L2)
- FRAS1 (Fraser extracellular matrix complex subunit 1)
- FREM1 (FRAS1 related extracellular matrix 1)
- FREM2 (FRAS1 related extracellular matrix 2)
- FREM3 (FRAS1 related extracellular matrix 3)
- GRIP1 (glutamate receptor interacting protein 1)
- HGF (hepatocyte growth factor)
- ICAM1 (intercellular adhesion molecule 1)
- IGFBP6 (insulin like growth factor binding protein 6)
- IL1RN (interleukin 1 receptor antagonist)
- IL6 (interleukin 6)
- KAT6B (lysine acetyltransferase 6B)
- KNG1 (kininogen 1)
- LRP5 (LDL receptor related protein 5)
- LTA (lymphotoxin alpha)
- MED12 (mediator complex subunit 12)
- PHOX2A (paired like homeobox 2A)
- PNPLA6 (patatin like domain 6, lysophospholipase)
- PNPLA7 (patatin like domain 7, lysophospholipase)
- POTEKP (POTE ankyrin domain family member K, pseudogene)
- SCARF2 (scavenger receptor class F member 2)
- SERPINF1 (serpin family F member 1)
- SMARCA2 (SWI/SNF related BAF chromatin remodeling complex subunit ATPase 2)
- TUBB (tubulin beta class I)
- TUBB1 (tubulin beta 1 class VI)
- TUBB2A (tubulin beta 2A class IIa)
- TUBB2B (tubulin beta 2B class IIb)
- TUBB3 (tubulin beta 3 class III)
- TUBB4A (tubulin beta 4A class IVa)
- TUBB4B (tubulin beta 4B class IVb)
- TUBB6 (tubulin beta 6 class V)
- TUBB8 (tubulin beta 8 class VIII)
- TUBB8B (tubulin beta 8B)
- TWIST2 (twist family bHLH transcription factor 2)
- UBE3B (ubiquitin protein ligase E3B)
- WNT10A (Wnt family member 10A)
